# negative regulation of apoptotic process

Organism: Aspergillus nidulans FGSC A4
Source: Gene Ontology annotations
Aspect: biological process
Evidence codes: IBA biological aspect of ancestor

Any process that stops, prevents, or reduces the frequency, rate or extent of cell death by apoptotic process.

Genes annotated directly (2):
- ANIA_00715 (survivin): involved in, IBA
- ANIA_01654 (huntingtin-interacting protein K): involved in, IBA

Identifier: GO:0043066
Synonyms: anti-apoptosis; down regulation of apoptosis; down-regulation of apoptosis; downregulation of apoptosis
Parent terms: is a regulation of apoptotic process; is a negative regulation of programmed cell death
Regulates: negatively regulates apoptotic process
